Organism: Homo sapiens
Source: miEAA, miRWalk GO mature

microRNAs (19):
- hsa-miR-1-3p
- hsa-miR-124-3p
- hsa-miR-193b-3p
- hsa-miR-133a-3p
- hsa-miR-375-3p
- hsa-miR-196a-5p
- hsa-miR-1296-5p
- hsa-miR-186-5p
- hsa-miR-155-5p
- hsa-miR-34a-5p
- hsa-miR-92b-3p
- hsa-miR-30b-5p
- hsa-miR-21-5p
- hsa-miR-26b-5p
- hsa-miR-181b-5p
- hsa-miR-320a-3p
- hsa-miR-16-5p
- hsa-miR-335-5p
- hsa-miR-30a-5p

microRNA set: GO0006195 purine nucleotide catabolic process
